microRNA set: nephron development (GO:0072006)
Species: Mus musculus
Database: miEAA, GO Annotations indirect mature

microRNAs (38):
- mmu-miR-1192
- mmu-miR-124-3p
- mmu-miR-124-5p
- mmu-miR-135a-5p
- mmu-miR-135b-5p
- mmu-miR-142a-5p
- mmu-miR-16-5p
- mmu-miR-181a-5p
- mmu-miR-1929-5p
- mmu-miR-1958
- mmu-miR-199b-3p
- mmu-miR-26a-5p
- mmu-miR-3062-5p
- mmu-miR-3097-3p
- mmu-miR-329-3p
- mmu-miR-335-3p
- mmu-miR-340-5p
- mmu-miR-3473c
- mmu-miR-3473d
- mmu-miR-34a-3p
- mmu-miR-34a-5p
- mmu-miR-34b-5p
- mmu-miR-34c-5p
- mmu-miR-362-3p
- mmu-miR-363-5p
- mmu-miR-466i-3p
- mmu-miR-495-3p
- mmu-miR-501-5p
- mmu-miR-5110
- mmu-miR-539-5p
- mmu-miR-590-3p
- mmu-miR-668-3p
- mmu-miR-674-5p
- mmu-miR-717
- mmu-miR-741-3p
- mmu-miR-762
- mmu-miR-7a-5p
- mmu-miR-7b-5p
